Organism: Homo sapiens
Source: ChEA3 tissue library, urinary
Content: genes co-expressed with the factor in samples of this tissue

Co-expressed genes (300):
TRBC1, NKG7, CXCR4, CD247, CTSW, IL2RB, WAS, PTPRCAP, PRF1, CD8A, SELPLG, GZMM, SH2D1A, CD3D, CXCR3, CD79A, FGFBP2, IL2RG, ARHGAP9, CD2, ICOS, CD3G, TIGIT, CD5, RP11-277P12.6,
ARHGAP30, RASSF5, CD37, ALOX5AP, GFI1, TRBC2, CD3E, LTB, TAGAP, NCR3, IKZF1, SNX20, GPSM3, FCMR, CD53, BCL11B, ZAP70, CCR7, GPR183, GZMK, GZMA, EOMES, ADCYAP1, S1PR4, RP11-43D4.2,
TRAC, FCER1G, CRTAM, GZMH, CD8B, TPSAB1, PIK3R5, SIRPG, SLA2, CD4, PIM2, CORO1A, TRBV3-1, TNFRSF1B, CD69, CYTIP, SELL, VPREB3, EVI2B, MYO1G, SH2D2A, RGS1, SLAMF6, SLA, GPR171,
IRF8, CCL4, XCL2, GPR18, KLRK1, CCL4L2, GMFG, TBX21, FGR, HCST, RASAL3, GRAP2, TPSB2, HVCN1, LCP2, RHOH, RCSD1, GNLY, FYB1, SIT1, IGFLR1, TENT5C, BCL2A1, LAPTM5, HCLS1,
RPS23P8, CTLA4, BTK, GIMAP5, P2RY8, RP11-40C6.2, AC073657.1, NFATC2, TRGC2, KLRB1, NR4A2, CTA-276O3.4, FCRL6, CD52, ITGAL, TMIGD2, MTND6P4, XCL1, RP5-1174J21.1, CTB-159G17.3, IFNG, EVI2A, AC092933.3, MTND4P24, ITK,
CCDC74BP1, PLEK, IGHG3, JAK3, MS4A7, AC008759.1, CXCR6, BTN3A2, TYROBP, GZMB, KLRF1, MTND6P3, RP11-12M9.3, DOK2, PTPN7, RP11-425L10.1, BCL2L11, RP11-563H6.1, CCR5, CLEC2D, PDCD1, SAMD3, AL645728.1, RGS10, CPA3,
SCML4, EIF1P3, TRBV5-1, KLF2, MTND4P13, IGLC1, SMAP2, BTN3A1, RP5-1099D15.1, CREM, AC008065.1, RGCC, RP11-328L11.1, RPL7P2, MTND4LP1, MTCO2P2, RP11-36C20.1, RPL34P34, RP11-174N3.4, RP11-67P15.1, IGHG4, RP5-1052M9.1, IL16, HMGB1P22, COX7CP1,
MTCO1P3, CD7, HLA-DPB1, RPL35AP4, PPIAL4E, RPL32P14, CST7, CD28, CD300A, TRBV6-5, RPS20P14, CXCL13, CMTM7, IGLC7, TRBV20-1, IGHGP, AKNA, RP11-234N17.1, RUBCNL, TRBV28, RP11-655G22.2, BIN2, ACKR1, LPXN, RPL18AP3,
RTP5, NCF4, IL7R, RP11-345J4.6, TRAT1, RGS2, RPL41P2, AC092066.6, RP11-692N5.2, CTD-2184D3.1, CCL8, WIPF1, PARVG, ROBO2P1, CYCSP45, PTPRC, RP11-24C14.1, HLA-DRB1, GLCCI1, RP11-253E3.1, PIK3CG, CH17-8C20.5, SRGN, RPL7P9, TIMM8BP2,
MS4A2, BTF3P11, BTF3P14, AC007347.1, KIR2DS5, ATP5F1EP2, NCKAP1L, AC019084.7, NCF1C, STX11, CELF2, RP11-478C6.4, ARL2BPP6, JAML, TNFAIP3, KIF21B, AC009245.3, HLA-DRA, GIMAP7, RP11-771F20.1, LCK, AC012671.2, TRGV9, CTC-398G3.1, RP11-515C16.1,
RP1-102E24.1, FMNL1, IGHV7-34-1, CTD-2320J21.1, LAX1, RTN3P1, RP11-283C24.2, P2RY10, TRBV14, DERL3, GIMAP1, C11orf21, CTD-2528L19.3, CLEC9A, SIGLEC7, HDC, FCGR1BP, GPR65, CLEC4A, DUSP2, ACAP1, KIR2DL1, TENT4B, CTC-505O3.1, BACH2,
AC005786.3, RPS3AP6, HLA-DRB3, IL10RA, INPP5D, TRAF3IP3, RP11-302F12.1, GGTA1P, DCANP1, MAX, TCF7, PTAFR, VAV1, PRKCB, RGS13, CALHM6, AC092580.2, ZNF331, CD48, SH3KBP1, APOBEC3C, TRAV1-1, HLA-DPA1, LRRC25, PPM1M

Transcription factor: RUNX3 (RUNX family transcription factor 3)
